Organism: Homo sapiens
Source: Harmonizome dataset DisGeNET Gene-Disease Associations
Set type: disease
Association: gene-disease associations curated from genetic association studies
Measurement: genetic association by data aggregation from genome-wide association and other genetic association studies

Genes (53):
- ACTB (actin beta)
- AKT1 (AKT serine/threonine kinase 1)
- ALK (ALK receptor tyrosine kinase)
- BCL6 (BCL6 transcription repressor)
- BCOR (BCL6 corepressor)
- CD274 (CD274 molecule)
- CD34 (CD34 molecule)
- CREBRF (CREB3 regulatory factor)
- CTAG1A (cancer/testis antigen 1A)
- CTAG1B (cancer/testis antigen 1B)
- CTNNB1 (catenin beta 1)
- CTSL (cathepsin L)
- EPHB2 (EPH receptor B2)
- EWSR1 (EWS RNA binding protein 1)
- FGF23 (fibroblast growth factor 23)
- FN1 (fibronectin 1)
- FOLH1 (folate hydrolase 1)
- HMGA2 (high mobility group AT-hook 2)
- JAZF1 (JAZF zinc finger 1)
- KIT (KIT proto-oncogene, receptor tyrosine kinase)
- LCN2 (lipocalin 2)
- LHFPL6 (LHFPL tetraspan subfamily member 6)
- MAPK1 (mitogen-activated protein kinase 1)
- MED15 (mediator complex subunit 15)
- MMP14 (matrix metallopeptidase 14)
- NAB2 (NGFI-A binding protein 2)
- NES (nestin)
- NONO (non-POU domain containing octamer binding)
- NR4A3 (nuclear receptor subfamily 4 group A member 3)
- NUTM2A (NUT family member 2A)
- PALD1 (phosphatase domain containing paladin 1)
- PALLD (palladin, cytoskeletal associated protein)
- PDGFB (platelet derived growth factor subunit B)
- PDGFRA (platelet derived growth factor receptor alpha)
- PIK3CA (phosphatidylinositol-4,5-bisphosphate 3-kinase catalytic subunit alpha)
- PIK3CB (phosphatidylinositol-4,5-bisphosphate 3-kinase catalytic subunit beta)
- PIK3CD (phosphatidylinositol-4,5-bisphosphate 3-kinase catalytic subunit delta)
- PIK3CG (phosphatidylinositol-4,5-bisphosphate 3-kinase catalytic subunit gamma)
- POSTN (periostin)
- PPP6R3 (protein phosphatase 6 regulatory subunit 3)
- PTPRC (protein tyrosine phosphatase receptor type C)
- RND3 (Rho family GTPase 3)
- SARDH (sarcosine dehydrogenase)
- SDC1 (syndecan 1)
- SDHB (succinate dehydrogenase complex iron sulfur subunit B)
- SDS (serine dehydratase)
- SORD (sorbitol dehydrogenase)
- STAT6 (signal transducer and activator of transcription 6)
- TFE3 (transcription factor binding to IGHM enhancer 3)
- TGFB2 (transforming growth factor beta 2)
- UBE2D1 (ubiquitin conjugating enzyme E2 D1)
- YWHAE (tyrosine 3-monooxygenase/tryptophan 5-monooxygenase activation protein epsilon)
- ZBTB7A (zinc finger and BTB domain containing 7A)

Gene set: Mesenchymal Cell Neoplasm
A cell type cancer that has_material_basis_in abnormally proliferating cells derived_from embryonic connective tissue that is capable of developing into connective tissue, such as bone, and cartilage, the lymphatic system, and the circulatory system. (Human Disease Ontology, DOID_3350)
Link: https://www.disgenet.org/browser/0/1/0/C1334699
